# PMC4076815 F1

Organism: Homo sapiens
Source: Enrichr library PFOCR Pathways 2023
Set type: genes read from a pathway figure of a published paper
Resource: https://pfocr.wikipathways.org/

Genes (9):
- HK2 (hexokinase 2)
- ME1 (malic enzyme 1)
- GFPT1 (glutamine--fructose-6-phosphate transaminase 1)
- RPE (ribulose-5-phosphate-3-epimerase)
- GLS (glutaminase)
- GOT1 (glutamic-oxaloacetic transaminase 1)
- GOT2 (glutamic-oxaloacetic transaminase 2)
- RPIA (ribose 5-phosphate isomerase A)
- MDH1 (malate dehydrogenase 1)

Study: PMC4076815
